Organism: Homo sapiens
Source: CellMarker 2.0
Tissue: Brain
Condition: Glioblastoma

Marker genes (1):
- ITGA4 (integrin subunit alpha 4): reported as CD49D; review (PMID 34117475)

Cell type: Monocyte-derived macrophage, Brain, Glioblastoma
Papers: The immune landscape of common CNS malignancies: implications for immunotherapy. Nature reviews. Clinical oncology 2021 (PMID 34117475)
